Organism: Homo sapiens
Source: MSigDB 2026.2.Hs, Human Phenotype Ontology

Members (8):
BCL11A F8 GBA1 HBB HBG1 HBG2 KLF1 SCARB2

Gene list: HP_SPLENIC_INFARCTION
Splenic infarction. Ischemia and necrosis of part or all of the spleen resulting from compromise of blood supply resulting from arterial or venous occlusion. [PMID:23281181, PMID:28613652]
Exact source: HP:0034336
